abnormal cone electrophysiology
Mus musculus, Mouse Genome Informatics, Mammalian Phenotype annotations of single-gene genotypes

any functional anomaly of light adapted vision mediated by the cones

Identifier: MP:0004022
Synonyms: abnormal photopic response
Parent terms: is a abnormal eye electrophysiology

Genes whose perturbation gives this phenotype (109):
- Bbs4 (Bardet-Biedl syndrome 4): Bbs4<Gt1Nk>/Bbs4<Gt1Nk> PMID:16794820
- conls: conls/conls
- Cnga3 (cyclic nucleotide gated channel alpha 3): Cnga3<cpfl5>/Cnga3<cpfl5> PMID:21052544
- Cpfl4: Cpfl4/? PMID:21052544
- cpfl7: cpfl7/cpfl7 PMID:21052544
- Rpe65 (retinal pigment epithelium 65): Rpe65<rd12>/Rpe65<rd12>; Rpe65<tvrm148>/Rpe65<tvrm148> PMID:21052544; Rpe65<rd12-2J>/Rpe65<rd12-2J>
- Bsg (basigin): Bsg<tm1Tmu>/Bsg<tm1Tmu> PMID:10967074
- Guca1a (guanylate cyclase activator 1a (retina)): Guca1a<tm1.1Hunt>/Guca1a<+> PMID:21464903; Guca1a<tm1.1Hunt>/Guca1a<tm1.1Hunt> PMID:21464903
- Pde6b (phosphodiesterase 6B, cGMP, rod receptor, beta polypeptide): Pde6b<atrd1>/Pde6b<tm1Eye> PMID:23946405
- Rp1l1 (retinitis pigmentosa 1 homolog like 1): Rp1l1<tm1Jnz>/Rp1l1<tm1Jnz> PMID:19657028
- Glra1 (glycine receptor, alpha 1 subunit): Glra1<tm1Betz>/Glra1<tm1Betz> PMID:17114051
- cpfl6: cpfl6/cpfl6 PMID:21052544
- Prph2 (peripherin 2): Prph2<Nmf193>/Prph2<Nmf193> PMID:18763016; Prph2<Nmf193>/Prph2<+> PMID:18763016; Prph2<tm1.1Itl>/Prph2<tm1.1Itl> PMID:25001182; 3 more
- Nmnat1 (nicotinamide nucleotide adenylyltransferase 1): Nmnat1<tvrm113>/Nmnat1<tvrm113> PMID:27207593
- Pex1 (peroxisomal biogenesis factor 1): Pex1<tm1.1Sjms>/Pex1<tm1.1Sjms> PMID:24503136
- Rpgrip1 (retinitis pigmentosa GTPase regulator interacting protein 1): Rpgrip1<tm1Tili>/Rpgrip1<tm1Tili> PMID:12651948; Rpgrip1<nmf247>/Rpgrip1<nmf247> PMID:19679561
- Cacna2d4 (calcium channel, voltage-dependent, alpha 2/delta subunit 4): Cacna2d4<lob>/Cacna2d4<lob> PMID:11053310
- Asrgl1 (asparaginase like 1): Asrgl1<em1Xjz>/Asrgl1<em1Xjz> PMID:35118070
- Pcare (photoreceptor cilium actin regulator): Pcare<tm1Kpal>/Pcare<tm1Kpal> PMID:25616964
- C1qtnf5 (C1q and tumor necrosis factor related protein 5): C1qtnf5<tm1.1Itl>/C1qtnf5<+> PMID:21349921
- Rp2 (retinitis pigmentosa 2 homolog): Rp2<tm1.2Asw>/Rp2<tm1.2Asw> PMID:23745007; Rp2<tm1.2Asw>/Y PMID:23745007
- Cerkl (ceramide kinase-like): Cerkl<em1Gmar>/Cerkl<tm1.1Geno> PMID:32658961
- Tubgcp4 (tubulin, gamma complex component 4): Tubgcp4<tm1Rzh>/Tubgcp4<+> PMID:31209365
- Pde6d (phosphodiesterase 6D, cGMP-specific, rod, delta): Pde6d<tm1.1Wbae>/Pde6d<tm1.1Wbae> PMID:17496142
- Kcnv2 (potassium channel, subfamily V, member 2): Kcnv2<tm1.2(KOMP)Wtsi>/Kcnv2<tm1.2(KOMP)Wtsi> PMID:30820446
- Adgrv1 (adhesion G protein-coupled receptor V1): Adgrv1<tm1Pwh>/Adgrv1<tm1Pwh> PMID:16775142
- Grn (granulin): Grn<tm1.1Far>/Grn<tm1.1Far> PMID:25155018
- Rpgr (retinitis pigmentosa GTPase regulator): Rpgr<Rd9>/Y PMID:22563472; Rpgr<tm1Wbrg>/Rpgr<tm1Wbrg> PMID:20007830; Rpgr<tm1.1Sgj>/Rpgr<tm1.1Sgj> PMID:22807293; 1 more
- Vldlr (very low density lipoprotein receptor): Vldlr<rnv4>/Vldlr<rnv4>
- Rp1 (retinitis pigmentosa 1 (human)): Rp1<tm1Eap>/Rp1<+> PMID:14507858; Rp1<tm1Eap>/Rp1<tm1Eap> PMID:14507858; Rp1<tm2.1Eap>/Rp1<tm2.1Eap> PMID:22927954
- Cacna1f (calcium channel, voltage-dependent, alpha 1F subunit): Cacna1f<nob2>/Cacna1f<nob2> PMID:16597347; Cacna1f<nob2>/Y PMID:16597347; Cacna1f<nob9>/Cacna1f<nob9> PMID:30445045; 1 more
- Trpm1 (transient receptor potential cation channel, subfamily M, member 1): Trpm1<tm1Lex>/Trpm1<tm1Lex> PMID:19861548; Trpm1<tm1Tfur>/Trpm1<tm1Tfur> PMID:19966281; Trpm1<rd15>/Trpm1<rd15>; 1 more
- Clcn2 (chloride channel, voltage-sensitive 2): Clcn2<nmf240>/Clcn2<nmf240> PMID:20071672
- Grm6 (glutamate receptor, metabotropic 6): Grm6<nob3>/Grm6<nob4> PMID:18687716; Grm6<nob4>/Grm6<nob4> PMID:18687716; Grm6<nob3>/Grm6<nob3> PMID:18687716; 4 more
- Impg2 (interphotoreceptor matrix proteoglycan 2): Impg2<em1Visu>/Impg2<em1Visu> PMID:32265257
- Cabp4 (calcium binding protein 4): Cabp4<tm1Kpal>/Cabp4<tm1Kpal> PMID:15452577
- Vsx1 (visual system homeobox 1): Vsx1<tm1Bhr>/Vsx1<tm1Bhr> PMID:15043821
- Syne2 (spectrin repeat containing, nuclear envelope 2): Syne2<cpfl8>/Syne2<cpfl8> PMID:26066746; Syne2<cpfl8-2J>/Syne2<cpfl8-2J>; Syne2<cpfl8-3J>/Syne2<cpfl8-3J>
- Rorb (RAR-related orphan receptor beta): Rorb<tm1.1Df>/Rorb<tm1.1Df> PMID:25296752; Rorb<tm1Mba>/Rorb<tm1Mba> PMID:25296752
- Atp8a2 (ATPase, aminophospholipid transporter-like, class I, type 8A, member 2): Atp8a2<tm1Rsmy>/Atp8a2<tm1Rsmy> PMID:24413176
- Rgs11 (regulator of G-protein signaling 11): Rgs11<tm1Lex>/Rgs11<tm1Lex> PMID:19535587
- Elovl4 (ELOVL fatty acid elongase 4): Elovl4<tm1Rayy>/Elovl4<+> PMID:17003453; Elovl4<tm1Kzh>/Elovl4<+> PMID:17254625
- Cep290 (centrosomal protein 290): Cep290<rd16>/Cep290<rd16> PMID:16632484; Cep290<rd16>/Cep290<rd16> PMID:21245082
- Nyx (nyctalopin): Nyx<nob>/Nyx<nob> PMID:9804152; Nyx<nob>/Nyx<nob> PMID:16597347; Nyx<nob>/Y PMID:16597347
- Tlcd3b (TLC domain containing 3B): Tlcd3b<em1(IMPC)Bay>/Tlcd3b<em1(IMPC)Bay> PMID:33077892
- Lpcat1 (lysophosphatidylcholine acyltransferase 1): Lpcat1<rd11>/Lpcat1<rd11> PMID:20713727; Lpcat1<rd11-2J>/Lpcat1<rd11-2J> PMID:20713727
- Lrit3 (leucine-rich repeat, immunoglobulin-like and transmembrane domains 3): Lrit3<tm1Lex>/Lrit3<tm1Lex> PMID:24598786; Lrit3<tvrm257>/Lrit3<tvrm257> PMID:26427409
- Ccdc66 (coiled-coil domain containing 66): Ccdc66<Gt(E021F10)Wrst>/Ccdc66<Gt(E021F10)Wrst> PMID:21680557
- Cfap418 (cilia and flagella associated protein 418): Cfap418<em3Jyang>/Cfap418<em3Jyang> PMID:29440555
- Pcdh15 (protocadherin 15): Pcdh15<av-Jfb>/Pcdh15<av-Jfb> PMID:16799054; Pcdh15<em1Zma>/Pcdh15<em1Zma> PMID:34751129
- Cplx3 (complexin 3): Cplx3<tm1Bros>/Cplx3<tm1Bros> PMID:19386896
- Spata7 (spermatogenesis associated 7): Spata7<tm1Mrd>/Spata7<tm1Mrd> PMID:25398945
- Nrl (neural retina leucine zipper gene): Nrl<tm1Asw>/Nrl<tm1Asw> PMID:11694879; Nrl<tm1.1Jcco>/Nrl<tm1.1Jcco> PMID:23319618
- Hcar1 (hydrocarboxylic acid receptor 1): Hcar1<tm1Lex>/Hcar1<tm1Lex> PMID:31220454
- Gnao1 (guanine nucleotide binding protein, alpha O): Gnao1<tm1Adhi>/Gnao1<tm1Adhi> PMID:12077185
- Rtbdn (retbindin): Rtbdn<tm1.1Itl>/Rtbdn<tm1.1Itl> PMID:29079576
- Lrit1 (leucine-rich repeat, immunoglobulin-like and transmembrane domains 1): Lrit1<tm1b(EUCOMM)Hmgu>/Lrit1<tm1b(EUCOMM)Hmgu> PMID:29590623
- E2f1 (E2F transcription factor 1): E2f1<tm1Meg>/E2f1<tm1Meg> PMID:17608565
- Lrp5 (low density lipoprotein receptor-related protein 5): Lrp5<tvrm111B>/Lrp5<tvrm111B> PMID:28356706
- Cpfl2: Cpfl2/? PMID:21052544
- Gucy2e (guanylate cyclase 2e): Gucy2e<tm1Gar>/Gucy2e<tm1Gar> PMID:10407028; Gucy2e<cpfl9>/Gucy2e<cpfl9>
- Tmem135 (transmembrane protein 135): Tmem135<fun025>/Tmem135<fun025> PMID:27863209
- Nxnl2 (nucleoredoxin-like 2): Nxnl2<tm1.2Tlev>/Nxnl2<tm1.2Tlev> PMID:22343139
- Tshr (thyroid stimulating hormone receptor): Tshr<hyt-2J>/Tshr<hyt-2J>
- Unc13b (unc-13 homolog B): Unc13b<tm2Bros>/Unc13b<tm2Bros> PMID:22674279
- Gpr179 (G protein-coupled receptor 179): Gpr179<nob5>/Gpr179<nob5> PMID:22325362
- Pde6c (phosphodiesterase 6C, cGMP specific, cone, alpha prime): Pde6c<cpfl1>/Pde6c<cpfl1> PMID:11853768; Pde6c<cpfl1>/Pde6c<cpfl1> PMID:16723493
- Fscn2 (fascin actin-bundling protein 2): Fscn2<tm1Sykk>/Fscn2<tm1Sykk> PMID:16043865; Fscn2<tm1Sykk>/Fscn2<+> PMID:16043865; Fscn2<tm2Sykk>/Fscn2<tm2Sykk> PMID:16043865; 1 more
- Gnat2 (G protein subunit alpha transducin 2): Gnat2<cpfl3>/Gnat2<cpfl3> PMID:17065522; Gnat2<cpfl3-2J>/Gnat2<cpfl3-2J>
- Prickle3 (prickle planar cell polarity protein 3): Prickle3<em1Mxg>/Prickle3<em1Mxg> PMID:32516135; Prickle3<em1Mxg>/Y PMID:32516135; Prickle3<em1Mxg>/Prickle3<+> PMID:32516135
- Bbs1 (Bardet-Biedl syndrome 1): Bbs1<tm1Vcs>/Bbs1<tm1Vcs> PMID:18032602
- Mirc40: Mirc40<tm1Jzb>/Mirc40<tm1Jzb> PMID:28559309
- Cngb3 (cyclic nucleotide gated channel beta 3): Cngb3<tm1Dgen>/Cngb3<tm1Dgen> PMID:19767295; Cngb3<cpfl10>/Cngb3<cpfl10> PMID:30592498
- Fkrp (fukutin related protein): Fkrp<tvrm53>/Fkrp<tvrm53> PMID:28859131
- Eml1 (echinoderm microtubule associated protein like 1): Eml1<tvrm360>/Eml1<tvrm360> PMID:32221352
- Mertk (MER proto-oncogene tyrosine kinase): Mertk<tm1Gkm>/Mertk<tm1Gkm> PMID:12556419
- Nr2e3 (nuclear receptor subfamily 2, group E, member 3): Nr2e3<rd7>/Nr2e3<rd7> PMID:10805811
- Irx6 (Iroquois homeobox 6): Irx6<tm1Chow>/Irx6<tm1Chow> PMID:23172916
- Reln (reelin): Reln<rl-2J>/Reln<rl-2J> PMID:11580894
- dde: dde/dde
- Opn1sw (opsin 1 (cone pigments), short-wave-sensitive (color blindness, tritan)): Opn1sw<tm1.1Pugh>/Opn1sw<tm1.1Pugh> PMID:22674284
- Usp45 (ubiquitin specific petidase 45): Usp45<em1Qzha>/Usp45<em1Qzha> PMID:30573563
- Gt(ROSA)26Sor (gene trap ROSA 26, Philippe Soriano): Gt(ROSA)26Sor<tm1(SRF/VP16)Antu>/Gt(ROSA)26Sor<+> PMID:21552476; Gt(ROSA)26Sor<tm1(SRF/VP16)Antu>/Gt(ROSA)26Sor<tm1(SRF/VP16)Antu> PMID:21552476
- Gnb3 (guanine nucleotide binding protein (G protein), beta 3): Gnb3<tm1(KOMP)Vlcg>/Gnb3<tm1(KOMP)Vlcg> PMID:22895717
- Saxo6 (stabilizer of axonemal microtubules 6): Mdm1<m1J>/Mdm1<m1J> PMID:18805803
- Prom1 (prominin 1): Prom1<tm1Pec>/Prom1<tm1Pec> PMID:19228982; Prom1<rd19>/Prom1<rd19>; Prom1<tm1.1(DTA)Toko>/Prom1<tm1.1(DTA)Toko> PMID:25414197
- Dab1 (disabled 1): Dab1<scm>/Dab1<scm> PMID:11580894
- Egflam (EGF-like, fibronectin type III and laminin G domains): Egflam<tm1Tfir>/Egflam<tm1Tfir> PMID:18641643
- Mir124a-1hg (Mir124-1 host gene (non-protein coding)): Mir124a-1hg<tm1Tfur>/Mir124a-1hg<tm1Tfur> PMID:21857657
- Whrn (whirlin): Whrn<tm1Tili>/Whrn<tm1Tili> PMID:20502675
- Rs1 (retinoschisis (X-linked, juvenile) 1 (human)): Rs1<tm1Web>/Y PMID:11983912
- Rho (rhodopsin): Rho<tm1Phm>/Rho<tm1Phm> PMID:9020854; Rho<tm1.1Kpal>/Rho<+> PMID:21224384; Rho<tm2.1Kpal>/Rho<+> PMID:23221340; 1 more
- rd21: rd21/rd21
- Tulp1 (TUB like protein 1): Tulp1<tm1Pjn>/Tulp1<tm1Pjn> PMID:10607826
- Lca5 (Leber congenital amaurosis 5 (human)): Lca5<Gt(AG0283)Wtsi>/Lca5<Gt(AG0283)Wtsi> PMID:21606596
- Nxnl1 (nucleoredoxin-like 1): Nxnl1<tm1.2Tlev>/Nxnl1<tm1.2Tlev> PMID:20139892
- Gnat1 (G protein subunit alpha transducin 1): Gnat1<irdr>/Gnat1<irdr> PMID:16603466
- Crx (cone-rod homeobox): Crx<tm1Clc>/Crx<tm1Clc> PMID:10581037; Crx<Rip>/Crx<+> PMID:24382353; Crx<em1Smgc>/Crx<+> PMID:37963072
- Acta2 (actin alpha 2, smooth muscle, aorta): Acta2<tm1Rjs>/Acta2<tm1Rjs> PMID:16723488
- Mirc35hg (microRNA cluster 35, host gene): Mirc35hg<Gt(D016D06)Wrst>/Mirc35hg<Gt(D016D06)Wrst> PMID:23341629
- Thrb (thyroid hormone receptor beta): Thrb<tm2Df>/Thrb<tm2Df> PMID:11138006
- Otx2 (orthodenticle homeobox 2): Otx2<tm12.1Asim>/Otx2<tm12.1Asim> PMID:24234651; Otx2<tm11Asim>/Otx2<+> PMID:24234651
- Mir124a-1 (microRNA 124a-1): A930011O12Rik/Mir124a-1<tm1Tfur>/A930011O12Rik/Mir124a-1<tm1Tfur> PMID:21857657
- Pitx2 (paired-like homeodomain transcription factor 2): Pitx2<egl1>/Pitx2<egl1>
- Agtpbp1 (ATP/GTP binding protein 1): Agtpbp1<pcd>/Agtpbp1<pcd> PMID:21824473
- nob10: nob10/nob10
- rd22: rd22/rd22
- Stra6 (stimulated by retinoic acid gene 6): Stra6<tm1Nbg>/Stra6<tm1Nbg> PMID:22467576
- Kcnb1 (potassium voltage gated channel, Shab-related subfamily, member 1): Kcnb1<tm1Dgen>/Kcnb1<tm1Dgen> PMID:30820446
